biosynthesis of androgens
Mus musculus, MouseCyc, ConsensusPathDB

Genes (8):
Cyp11a1 Cyp17a1 Fdx1 Hsd17b3 Hsd17b7 Hsd3b1 Hsd3b3 Hsd3b6
